Abnormal Triglyceride Level MP:0000187
Mus musculus, Enrichr library MGI Mammalian Phenotype Level 4 2024

Set type: genes associated with a phenotype
Resource: http://www.informatics.jax.org/

Genes (14):
- Pank1 (pantothenate kinase 1)
- Fabp3 (fatty acid binding protein 3, muscle and heart)
- Cd36 (CD36 molecule)
- Ffar1 (free fatty acid receptor 1)
- Pparg (peroxisome proliferator activated receptor gamma)
- Cav1 (caveolin 1, caveolae protein)
- Srebf1 (sterol regulatory element binding transcription factor 1)
- Apobec1 (apolipoprotein B mRNA editing enzyme, catalytic polypeptide 1)
- Lpin1 (lipin 1)
- Apoe (apolipoprotein E)
- Adamts7 (ADAM metallopeptidase with thrombospondin type 1 motif 7)
- Ldlr (low density lipoprotein receptor)
- Lipe (lipase E, hormone sensitive type)
- Apob (apolipoprotein B)
